Organism: Homo sapiens
Source: Harmonizome dataset HMDB Metabolites of Enzymes
Set type: metabolite
Association: protein-metabolite associations by manual literature curation
Measurement: association by literature curation

Genes (34):
- LPL (lipoprotein lipase)
- APOE (apolipoprotein E)
- LIPC (lipase C, hepatic type)
- PLB1 (phospholipase B1)
- MOGAT1 (monoacylglycerol O-acyltransferase 1)
- MGLL (monoglyceride lipase)
- PNLIPRP2 (pancreatic lipase related protein 2 (gene/pseudogene))
- CETP (cholesteryl ester transfer protein)
- LIPA (lipase A, lysosomal acid type)
- APOA4 (apolipoprotein A4)
- APOC3 (apolipoprotein C3)
- CD36 (CD36 molecule (CD36 blood group))
- DGAT2 (diacylglycerol O-acyltransferase 2)
- CES1 (carboxylesterase 1)
- PNLIPRP1 (pancreatic lipase related protein 1)
- CPT2 (carnitine palmitoyltransferase 2)
- LIPE (lipase E, hormone sensitive type)
- APOA5 (apolipoprotein A5)
- CPT1A (carnitine palmitoyltransferase 1A)
- MOGAT3 (monoacylglycerol O-acyltransferase 3)
- P4HB (prolyl 4-hydroxylase subunit beta)
- SLC27A1 (solute carrier family 27 member 1)
- APOA1 (apolipoprotein A1)
- CPT1B (carnitine palmitoyltransferase 1B)
- LIPG (lipase G, endothelial type)
- DGAT1 (diacylglycerol O-acyltransferase 1)
- MOGAT2 (monoacylglycerol O-acyltransferase 2)
- APOB (apolipoprotein B)
- PNLIP (pancreatic lipase)
- PNPLA4 (patatin like domain 4, phospholipase and triacylglycerol lipase)
- LIPF (lipase F, gastric type)
- MTTP (microsomal triglyceride transfer protein)
- CEL (carboxyl ester lipase)
- PNPLA3 (patatin like domain 3, 1-acylglycerol-3-phosphate O-acyltransferase)

Set: TG(22:0/18:3(6Z,9Z,12Z)/18:4(6Z,9Z,12Z,15Z))
Link: http://www.hmdb.ca/metabolites/HMDB46675
